microRNA set: TAP complex binding (GO:0062061)
Species: Homo sapiens
Database: miEAA, GO Annotations indirect mature

microRNAs (78):
- hsa-miR-5690
- hsa-miR-1298-5p
- hsa-miR-1291
- hsa-miR-6130
- hsa-miR-1290
- hsa-miR-6857-5p
- hsa-miR-338-3p
- hsa-miR-767-5p
- hsa-miR-6775-3p
- hsa-miR-3152-5p
- hsa-miR-6854-5p
- hsa-miR-6785-5p
- hsa-miR-2110
- hsa-miR-4668-5p
- hsa-miR-4670-3p
- hsa-miR-7-5p
- hsa-miR-509-3p
- hsa-miR-324-3p
- hsa-miR-4537
- hsa-miR-18a-3p
- hsa-miR-876-5p
- hsa-miR-328-3p
- hsa-miR-6797-5p
- hsa-miR-6837-5p
- hsa-miR-1249-5p
- hsa-miR-152-3p
- hsa-miR-615-3p
- hsa-miR-515-5p
- hsa-miR-5586-5p
- hsa-miR-3175
- hsa-miR-744-5p
- hsa-miR-124-3p
- hsa-miR-6127
- hsa-miR-100-5p
- hsa-miR-646
- hsa-miR-8082
- hsa-miR-6883-5p
- hsa-miR-129-5p
- hsa-miR-31-5p
- hsa-miR-6133
- hsa-miR-450a-2-3p
- hsa-miR-4685-5p
- hsa-miR-148a-3p
- hsa-miR-4534
- hsa-miR-4774-3p
- hsa-miR-3672
- hsa-miR-1292-3p
- hsa-miR-4728-5p
- hsa-miR-1246
- hsa-miR-519e-5p
- hsa-miR-6810-5p
- hsa-miR-9-5p
- hsa-miR-519d-5p
- hsa-miR-149-3p
- hsa-miR-4327
- hsa-miR-597-3p
- hsa-miR-4524a-3p
- hsa-miR-3167
- hsa-miR-8060
- hsa-miR-183-5p
- hsa-miR-1248
- hsa-miR-4756-3p
- hsa-miR-5581-5p
- hsa-miR-4510
- hsa-miR-4530
- hsa-miR-4778-3p
- hsa-miR-561-3p
- hsa-miR-6864-3p
- hsa-miR-148b-3p
- hsa-miR-6825-5p
- hsa-miR-6129
- hsa-miR-6851-3p
- hsa-miR-30a-5p
- hsa-miR-4297
- hsa-miR-139-3p
- hsa-miR-6499-3p
- hsa-miR-4740-3p
- hsa-miR-218-5p
